GO term: pyrophosphatase activity
Species: Saccharomyces cerevisiae S288C
Database: Gene Ontology annotations
Description: Catalysis of the hydrolysis of a pyrophosphate bond (diphosphate bond) between two phosphate groups.
Identifier: GO:0016462
Parent terms: is a hydrolase activity, acting on acid anhydrides, in phosphorus-containing anhydrides
Child terms with annotated genes: endopolyphosphatase activity (3); diacylglycerol diphosphate phosphatase activity (2); apyrase activity (1); exopolyphosphatase activity (2); inorganic diphosphate phosphatase activity (2); dinucleotide phosphatase activity (2); phosphoribosyl-ATP diphosphatase activity (1); diphosphoinositol-polyphosphate diphosphatase activity (5); bis(5'-nucleosyl)-tetraphosphatase activity (3); coenzyme A diphosphatase activity (3); nucleoside diphosphate phosphatase activity (3); ribonucleoside triphosphate phosphatase activity (328); DNA 5'-adenosine monophosphate hydrolase activity (1); mRNA 5'-diphosphatase activity (2); bis(5'-adenosyl)-hexaphosphatase activity (1); bis(5'-adenosyl)-pentaphosphatase activity (1); nucleoside triphosphate diphosphatase activity (7); ADP-ribose diphosphatase activity (1); bis(5'-adenosyl)-triphosphatase activity (1); isoprenoid diphosphate phosphatase activity (1); RNA NAD-cap (NMN-forming) hydrolase activity (1); DNA-3'-diphospho-5'-guanosine diphosphatase activity (1); mRNA 5'-triphosphate monophosphatase activity (2); 5'-(N(7)-methyl 5'-triphosphoguanosine)-[mRNA] diphosphatase activity (1); 5'-(N(7)-methylguanosine 5'-triphospho)-[mRNA] hydrolase activity (1)
Aspect: molecular function
Further genes annotated only to more specific terms: 354
Evidence codes: IDA direct assay; IEA electronic annotation

Genes annotated directly (1):
- LLP1 (dolichol-linked oligosaccharide pyrophosphatase LLP1): enables, IDA (part of oligosaccharide metabolic process; occurs in Golgi apparatus) PMID:41020759

Genes annotated directly: enables, IEA (5):
- NPY1 (NAD(+) diphosphatase)
- PPX1 (exopolyphosphatase)
- DCP2 (decapping enzyme complex catalytic subunit)
- DDP1 (polyphosphatase DDP1)
- HAM1 (nucleoside triphosphate pyrophosphohydrolase HAM1)

Complexes and other annotated entities (1):
- DCS1-DCS2 regulator of decapping scavenger complex: enables, IDA PMID:16963086
